Organism: Homo sapiens
Source: Harmonizome dataset DISEASES Curated Gene-Disease Association Evidence Scores 2025
Set type: disease
Association: gene-disease associations by integrating evidence from manual literature curation
Measurement: association by literature curation

Genes (53):
PIK3CA, CDK6, CDKN2A, KMT2C, ROBO2, BRCA2, BRCA1, GNAS, CDC73, RNF43, NRAS, ARID1A, PTEN, ERBB3, EGFR, IDH1, IDH2, TERT, NF1, SMAD4, PBRM1, MET, NDC80, FGFR2, RB1,
KRAS, BAP1, PCDHA13, FAT1, ARAF, PTPN3, PEG3, TP53, HRAS, TSC1, BRAF, RADIL, LAMA2, NOTCH1, SAA1, CALCB, APCS, CALCA, APOA4, CHGB, SAA2, APOE, KRT5, KRT1, KRT14,
ACTB, LGALS7, ACTG1

Gene set: Carcinoma
A type of malignant cancer that arises from epithelial cells tending to infiltrate the surrounding tissues and give rise to metastases. (Experimental Factor Ontology, EFO_0000313)
